Organism: Homo sapiens
Source: ChEA3 tissue library, heart
Content: genes co-expressed with the factor in samples of this tissue

Co-expressed genes (300):
ZNF492 MBD5 ZNF726 ZNF562 RPL17P19 CENPC SENP7 MTRNR2L11 AKAP5 DNAH7 CNKSR3 ZNF527 PPP1R9A C3orf70 ZNF26 RP11-536C10.3 ZC3H11D ZNF788P BLTP1 CCDC122 HYDIN2 SYNE2 MLH3 ATAD2B FAT1
ADGRL3 AGO3 CNTLN REV3L ANKRD36 ZKSCAN3 KMT2C CEP350 PEG3 TBC1D32 RP11-1264N5.1 KLF12 AL023806.1 TMEM213 BDP1 DCHS2 TUT4 HNRNPA1P54 ASB3 FAT4 ZNF594 WDFY3 MYO9A BIRC6 CCDC30
TCEANC2 SP4 ZNF559 SPATA6L KLRD1 POU5F2 PDS5B KIAA0825 SLC60A2 CDKAL1 PDE6A ZNF430 ANKRD36C PCDH9 SMG1P3 CEP192 SPICE1 PHC3 SMAD2 TRPC6 DNAH6 ZFP14 SHISA9 CNTRL PCM1
SPEF2 ERVW-1 HELB CYB5R5 N4BP2 ERCC6L2 KIR3DX1 KYNU VAV3 PYGO1 TNRC6B ZNF644 TLR10 CRYBG3 ZBED6 ZNF426 ZNF431 ATF7IP STK3 NPFFR1 ZNF91 UTRN LRRC57 ADGRG2 COBLL1
STK33 RALGAPA1 RP11-169L17.3 EFCAB6 AC026348.1 ZNF704 RP11-474L11.5 DACH1 RP11-213G2.3 CHD9 MTRFR INTU SLC16A10 SLC3A1 ZNF780A C6orf163 ZNF483 DGKH ZNF250 TBL1XR1 ATM MKLN1 RP11-454F8.2 SETX SHC4
LPP CHRNA7 GRM6 ZNF254 HMGB1P41 ZNF141 TMEM212 SAG ZNF829 RAPGEF6 ZNF283 RPL35AP31 RUFY3 ZNF37BP PROM2 ZBTB8B ZBTB8A SCAF11 ZNF782 GPALPP1 NOPCHAP1 CLHC1 FAM135A LRP6 LATS1
VPS13B CLN5 CREG2 GPSM2 USP8 CSRNP3 TMPRSS4 ZNF451 EPPIN ATRNL1 GDAP2 SLC9C1 CSMD3 ZNF568 SMAD5 SHOC1 XRCC2 ICE2 HTN3 ARFGEF1 JMJD1C CDH7 SYTL2 SCAF8 ARHGAP5
ESCO2 PTPRG TAS2R4 ABCA13 UBN2 ZBTB44 ASH1L RALGAPA1P1 ZNF793 AC000367.1 APC CCDC144BP MAP3K2 CEP43 AC073333.1 NRIP1 RP11-631M6.3 PRLR RP11-311B14.1 ZNF736 LCLAT1 LRRTM2 ZNF557 NBAS ZBP1
SMG1 CCDC88A ERBB4 IKZF2 LCORL PGBD2 ZFYVE16 MLANA ZNF493 ZNF445 EMSY HECTD1 GS1-124K5.2 CHRM5 SETD2 TASOR PCDHA4 KCNG4 MTRNR2L1 MTRNR2L8 PUS7L OR7D2 MACF1 ZNF546 ZNF407
TRPM3 ZNF268 AKR1B15 TMC2 STAG1 ANKAR TIGD1 RTTN MAGI2 ZNF678 ZNF619 ZNF776 UBR1 ELF2 AC006994.1 CUBN LRRIQ1 RANBP17 ZDHHC15 TRPM7 LINC02898 MTRNR2L12 CDKL5 HOOK3 AP005901.1
ZNF98 ZNF17 ZNF585B ZNF660 TRMT10B EFHC1 CLEC2D ZNF90P1 N4BP2L2 ST8SIA4 ZNF37A ZNF429 FAM111B ZBTB25 METTL25 FAM227A APOL4 ADAM32 GVQW1 CFAP221 NCKAP5 RFX3 TMTC2 SEMA3D SAMM50P1
BPTF ZNF480 ZNF772 ZNF548 MTPAP AKAP9 TOP2B GPR137C USF3 ZBTB41 TAS2R30 ZBTB10 PPIAL4G LNPEP MRPL42 ZNF551 SMG1P1 BARD1 SPG11 SULT1C2 ZNF510 MDM4 C4BPB BAZ2B ARL17B

Transcription factor: ZNF99 (zinc finger protein 99)
